Organism: Homo sapiens
Source: DisGeNET, all sources
Class: Finding

Score 0.1 to 0.3 (22):
- DCC (DCC netrin 1 receptor)
- DUSP6 (dual specificity phosphatase 6)
- FGF8 (fibroblast growth factor 8)
- FGFR1 (fibroblast growth factor receptor 1)
- ANOS1 (anosmin 1)
- SOX10 (SRY-box transcription factor 10)
- TACR3 (tachykinin receptor 3)
- HESX1 (HESX homeobox 1)
- FGF17 (fibroblast growth factor 17)
- HS6ST1 (heparan sulfate 6-O-sulfotransferase 1)
- SEMA3A (semaphorin 3A)
- FLRT3 (fibronectin leucine rich transmembrane protein 3)
- NSMF (NMDA receptor synaptonuclear signaling and neuronal migration factor)
- IL17RD (interleukin 17 receptor D)
- CHD7 (chromodomain helicase DNA binding protein 7)
- WDR11 (WD repeat domain 11)
- PROK2 (prokineticin 2)
- SPRY4 (sprouty RTK signaling antagonist 4)
- KISS1R (KISS1 receptor)
- PROKR2 (prokineticin receptor 2)
- CCDC141 (coiled-coil domain containing 141)
- FEZF1 (FEZ family zinc finger 1)

Disease: Hypothalamic gonadotropin-releasing hormone deficiency
UMLS: C4025644
